Organism: Rattus norvegicus
Source: Alliance of Genome Resources disease annotations
Evidence codes: IEA electronic annotation; IEP expression pattern; IMP mutant phenotype

Associated genes (15):
- Atm (ATM serine/threonine kinase): marker via orthology, IEA based on ATM (Hsa)
- Axin2 (axin 2): marker via orthology, IEA based on AXIN2 (Hsa)
- Bcl2 (BCL2, apoptosis regulator): marker, IEP PMID:12167434
- Cdkn1a (cyclin-dependent kinase inhibitor 1A): marker via orthology, IEA based on CDKN1A (Hsa) | implicated via orthology, IEA based on CDKN1A (Hsa)
- Ercc2 (ERCC excision repair 2, TFIIH core complex helicase subunit): implicated via orthology, IEA based on ERCC2 (Hsa)
- Gstm1 (glutathione S-transferase mu 1): implicated via orthology, IEA based on GSTM1 (Hsa)
- Gstm2 (glutathione S-transferase mu 2): implicated via orthology, IEA based on GSTM1 (Hsa)
- Gstt1 (glutathione S-transferase theta 1): implicated via orthology, IEA based on GSTT1 (Hsa)
- H2ax (H2A.X variant histone): marker via orthology, IEA based on H2AX (Hsa)
- Nat1 (N-acetyltransferase 1): implicated via orthology, IEA based on NAT2 (Hsa)
- Nat2 (N-acetyltransferase 2): implicated via orthology, IEA based on NAT2 (Hsa)
- Nat3 (N-acetyltransferase 3): implicated via orthology, IEA based on NAT2 (Hsa)
- Snai1 (snail family transcriptional repressor 1): marker via orthology, IEA based on SNAI1 (Hsa)
- Tp53 (tumor protein p53): marker via orthology, IEA based on TP53 (Hsa) | marker, IEP PMID:12167434 | implicated, IMP PMID:12167434
- Xrcc1 (X-ray repair cross complementing 1): implicated via orthology, IEA based on XRCC1 (Hsa)

Disease: oral mucosa leukoplakia
A mouth disease that is characterized by a white patch or plaque that develops in the oral cavity and is strongly associated with smoking.
Identifier: DOID:9655
Synonyms: Keratosis, Oral; mouth mucous membrane leukoplakia; Oral Leukokeratoses; Oral Leukokeratosis; Oral Leukoplakia; Oral Leukoplakias
Parent terms: is a mouth disease; is a Leukoplakia; is a Mouth Neoplasms
